Pathway: ceramide signaling pathway
Species: Rattus norvegicus
Database: Rat Genome Database Pathway Ontology annotations
Description: Ceramide signaling can act as a lipid second messenger or as a mediator of various cellular signaling pathways by promoting receptor clustering. The pathway plays important roles in apoptosis.
Identifier: PW:0000961
Parent terms: is a signaling pathway involving second messengers; is a lipid signaling pathway
Evidence codes: IEA electronic annotation; ISO sequence orthology

Genes annotated directly: IEA from KEGG (55):
- Ralb (RAS like proto-oncogene B)
- Ralgds (ral guanine nucleotide dissociation stimulator)
- Pik3r5 (phosphoinositide-3-kinase, regulatory subunit 5)
- Tgfb3 (transforming growth factor, beta 3)
- Ralbp1 (ralA binding protein 1)
- Pik3ca (phosphatidylinositol-4,5-bisphosphate 3-kinase, catalytic subunit alpha)
- Cdk4 (cyclin-dependent kinase 4)
- Vegfb (vascular endothelial growth factor B)
- Kras (KRAS proto-oncogene, GTPase)
- Tgfbr1 (transforming growth factor, beta receptor 1)
- Rad51 (RAD51 recombinase)
- Cdc42 (cell division cycle 42)
- Pik3r3 (phosphoinositide-3-kinase regulatory subunit 3)
- Pik3r1 (phosphoinositide-3-kinase regulatory subunit 1)
- Cdkn2a (cyclin-dependent kinase inhibitor 2A)
- Egfr (epidermal growth factor receptor)
- Mapk9 (mitogen-activated protein kinase 9)
- Ccnd1 (cyclin D1)
- Stat3 (signal transducer and activator of transcription 3)
- Smad3 (SMAD family member 3)
- Tgfa (transforming growth factor alpha)
- Pik3cb (phosphatidylinositol-4,5-bisphosphate 3-kinase, catalytic subunit beta)
- Casp9 (caspase 9)
- Cdk6 (cyclin-dependent kinase 6)
- Stat1 (signal transducer and activator of transcription 1)
- Smad2 (SMAD family member 2)
- Tgfb2 (transforming growth factor, beta 2)
- Braf (B-Raf proto-oncogene, serine/threonine kinase)
- Tgfbr2 (transforming growth factor, beta receptor 2)
- Brca2 (BRCA2, DNA repair associated)
- Tp53 (tumor protein p53)
- Mapk10 (mitogen activated protein kinase 10)
- Rala (RAS like proto-oncogene A)
- Vegfd (vascular endothelial growth factor D)
- Pld1 (phospholipase D1)
- Rac1 (Rac family small GTPase 1)
- Akt3 (AKT serine/threonine kinase 3)
- Arhgef6 (Rac/Cdc42 guanine nucleotide exchange factor 6)
- Erbb2 (erb-b2 receptor tyrosine kinase 2)
- Bcl2l1 (Bcl2-like 1)
- Pgf (placental growth factor)
- Pik3r2 (phosphoinositide-3-kinase regulatory subunit 2)
- E2f3 (E2F transcription factor 3)
- Tgfb1 (transforming growth factor, beta 1)
- Pik3cd (phosphatidylinositol-4,5-bisphosphate 3-kinase, catalytic subunit delta)
- Rac2 (Rac family small GTPase 2)
- Vegfa (vascular endothelial growth factor A)
- Ikbkb (inhibitor of nuclear factor kappa B kinase subunit beta)
- Jak1 (Janus kinase 1)
- Chuk (component of inhibitor of nuclear factor kappa B kinase complex)
- Ikbkg (inhibitor of nuclear factor kappa B kinase regulatory subunit gamma)
- Smad4 (SMAD family member 4)
- E2f1 (E2F transcription factor 1)
- Vegfc (vascular endothelial growth factor C)
- Akt2 (AKT serine/threonine kinase 2)

Genes annotated directly: IEA from KEGG; ISO from PID (11):
Bad, Mapk3, Rb1, Rela, Mapk8, Raf1, Map2k1, Egf, Mapk1, Akt1, Nfkb1

Genes annotated directly: ISO from PID (37):
Prkra, Traf2, Madd, Nfkbia, Map2k2, Aifm1, Sphk2, Casp8, Bag4, Smpd1, Asah1, Bax, Pdgfa, Myc, Cycs, Pawr, Bid, Map2k4, Bcl2, Tradd, Ripk1, Ksr1, Eif2a, Fadd, Prkcz,
Eif2ak2, Birc3, Map3k1, Map4k4, Cradd, Tnfrsf1a, Ctsd, Smpd3, Nsmaf, Tnf, Prkcd, Igf1
